Organism: Mus musculus
Source: Enrichr library Allen Brain Atlas
Set type: genes expressed above or below the brain average in a brain structure
Resource: http://www.brain-map.org/

Up-regulated or higher (301):
Abcb4 Ablim3 Acap1 Actl9 Adamts3 Adamts9 Adgrd1 Afap1l1 Agrp Aifm3 AKR1C4 Alas2 Alkbh7 Alx3 Angpt4 Angptl1 Ankrd17 Arnt Atf1 Atoh8 Bcl11a Bet1l Bhlhe40 Blvrb Bmp1
Bmx Btn2a2 C17ORF53 C17ORF75 C17ORF96 C20ORF173 C2cd4c C2ORF49 C5ORF63 C7ORF25 Ca5a Cacna1s Cadm2 Capn13 Casp8 Casq1 Cbfa2t3 Ccdc18 Cd209b Cd3g Cd53 Cdc37l1 Cdh12 Cdk15 Cdkl4
Cebpe Cenpk Cfi Chd1 Chd1l Cldn23 Cldn7 Clec5a Cox18 Crabp1 Crbn Cux2 Cxcl2 CXORF65 Cyb5d1 Cyp39a1 Cytl1 Dcstamp Dek Hrh2 Dkk3 Dnm2 Dscc1 Dsg3 Dusp6
Dvl2 Dydc1 Edn2 Efl1 Elovl2 Epor Erg Eya4 Fadd Fam135a Fam151b Fam3b Fancc Fanci Fancl Fbxl12 Fbxl9 Fbxo41 Fermt2 Fgf6 Frem2 Galc Gca Gins2 Gipc2
Gnat2 Gnb1l Gpat3 Gpr33 Gpr55 Hemk1 Hes2 HIST2H2BF Hnf1a Hoxb6 Hpgd Hscb Htatip2 Ifrd1 Ikzf2 Il20ra Il5 Il7 Ing2 Ints12 Irgc Itgb6 Kcng2 Kcnh5 Kcnk5
Kcnq5 Kel KIAA1462 Klhl32 Kremen2 Krtap15-1 Lamc2 Ldb2 Leo1 Lims2 Lingo2 Lmf1 LOC102723903 Lrrk1 Lrrtm4 Lsm11 Lsr Mall Mcat Mei4 Minpp1 Mknk2 Mkrn3 Mmgt1 Mmrn1
Mst1r Mtus2 Mxd1 Mycbp Mylk3 Mysm1 Mzf1 Naf1 Naif1 Nat8 Ndst3 Nectin3 Nek8 Nemp1 Neurl3 Neurog1 Nfix Nherf4 Nlk Npnt Nrk Nudt16l1 Nudt17 Oasl2 Odam
Ooep Or11h6 Or13a1 OR13C8 Or1d2 Or2ag1 Or4n5 Or5i1 Or6f1 Or6n1 OR7C1 Osbpl1a Pak4 Parp2 Parvb Pax2 Pcdh7 Pcsk1 Pdzrn3 Pgpep1l Pigc Pigw Pik3c2g Pim3 Pjvk
Pla2g2e Plac8l1 Pm20d2 Pold4 Popdc2 Ppm1n Ppp1r27 Ppp1r3a Ppp1r3f Ppy Prdx4 Prr16 Prr9 Prss50 Ptpn14 Pum1 Pygm R3hdm2 Rab33a Rad1 Rag2 Rbpms Rcor2 Rfx2 Rgl3
Rgs13 Rhoc Rnf144a Rnf169 Ros1 Rp1l1 Samd11 Satb2 Cd36 Scgb1a1 Sec11a Sec14l3 Septin1 Serpinb12 Sf3b1 Sharpin Sim1 Slc10a1 Slc26a3 Nat2 Slc41a2 Slc61a1 Smarca4 Smpdl3b Smyd5
Sod3 Sox15 Spag5 Specc1l Srpk3 Ssbp1 Stard8 Ston2 Stx3 Sult6b1 Susd4 Taok2 Tbc1d30 Tbx22 Tdrd5 Tes Tgfbr1 Thtpa Tinag Tiprl Tlcd2 Tm9sf1 Tmem132d Tmem44 Tmem45b
Tnfrsf11a Tnn Trappc1 Trim10 TRIM6-TRIM34 Ube2t Ubl4b Usp43 Vsig1 Wbp2nl Wdfy4 Wdr17 Wdr25 Wdr86 Wfdc5 Wipf2 Wnt10a Zfp354c Zfp593 Zfpm2 ZNF175 ZNF275 ZNF606 Zp2 Zpbp
Zscan10

Down-regulated or lower (300):
Abcd4, Abcg2, Ache, Adamts5, Adcy5, Akap8, Alg2, Ampd2, Anapc2, Anln, Antkmt, Apoe, Arhgap36, Arhgdia, Arid1a, Arl2, Arl8a, Ascc3, Asl, Atp13a5, Atp2b3, Atp5pb, Bahcc1, Bbs2, Bbs7,
Bcap31, Bckdhb, Bmpr2, C14ORF37, C16ORF92, C17ORF70, C18ORF21, C19ORF47, C3ORF38, C6ORF203, Ca2, Cachd1, Cacna2d2, Calb2, Carhsp1, Caskin2, Ccna2, Cct2, Cd81, Cd8b1, Cdc34, Cdc42ep1, Cdx2, Cep170, Chrnb2,
Chst2, Clcn5, Clcn6, Cmtm5, Col11a1, Col16a1, Comtd1, Copb2, Corin, Coro1c, Cpsf3, Ctnnbip1, Cyp51, Daam1, Daam2, Dbi, Dennd1b, Dennd5a, Dgcr2, Dhcr7, Disp2, Dlk1, Dnajc15, Dpp6, Dpysl4,
Ece2, Ecel1, Ehd2, Eif2b4, Enpp6, Entpd3, Entpd6, Ephb1, Eps15l1, Exosc5, F2r, Fa2h, Fah, Fam120b, Fam162a, Fbxl4, Fdps, Fhad1, Fnbp1, Frmd4a, Fxr1, Gabrq, Galr2, Gjb1, Gjc3,
Glo1, Gltp, Glyat, Gng11, Gpc3, Gpr171, Gpr68, Gprc5b, Grb10, Gsn, Gtf2h2, Gtf3c6, Hdac3, Hes6, Higd1b, Hinfp, Hsd17b13, Hsdl1, Htr1b, Id4, Inpp5f, Ints1, Iqsec3, Itfg1, Itpk1,
Jkamp, KIAA0100, KIAA0895, Kif5b, Kifc1, Klhdc8a, Klhl5, Ldhd, Lgals8, Lig1, Lnpep, Lrch1, Lrsam1, Lss, Mapk3, Mapre1, Marchf2, Marchf8, Metap1d, Mmachc, Mpnd, Mrps12, Mrps22, Mrps28, Mrps5,
Mtss2, Mtx2, Mvk, Naca, Ncam1, Ndn, Ndufa6, Ndufb8, Ndufv3, Necab2, Nfkbie, Ngdn, Nherf2, Nmur1, Npc1, Nr4a2, Nrsn2, Nsfl1c, Nsun5, Nts, Nudt21, Nxph4, Ogdh, Oprl1, Os9,
Osgin1, P4ha2, Pacs2, Pag1, Pcdh17, Pcolce2, Pde6d, Peg10, Pfdn2, Pglyrp2, Pgm1, Pik3c2b, Pnpla6, Pnpo, Pofut2, Ppcdc, Prepl, Mbp, Prkcsh, Prmt1, Prmt2, Prr18, Ptdss2, Ptgr2, Qki,
Rab7, Rab9, Radil, Ranbp10, Rbm19, Rbms3, Rc3h1, Rec8, Ret, Rfk, Rgs10, Rgs7, Rhog, Rin2, Rpl35a, Rps19, Rps28, Rtkn, Rusc1, S100a16, S100b, S100pbp, Sack1h, Sanbr, Scg2,
Scrib, Sdf2, Selenop, Sema5a, Sema6a, Sema6d, Septin14, Septin4, SERPINB1, Setd5, Sh3kbp1, Slc1a1, Slc25a10, Slc25a17, Slc44a1, Slc5a3, Slc6a11, Slc6a9, Slc8a3, Slc9a6, Slco3a1, Snx20, Sos2, Spag1, Sptlc1,
Sspo, Syt4, Tbkbp1, Tbrg4, Tcta, Tead2, Tex2, Thoc3, Tmem125, Tmem147, Tmem163, Tmem184b, Tmem186, Tmem242, Tmem35a, Tmem63a, Tmem9, Tmlhe, Lcp1, Tppp3, Trappc2l, Trappc5, Trpc4ap, Tspan9, Ttc12,
Tubb4a, Tulp4, Txndc5, Ube2c, Ubr4, Uckl1, Umps, Usp48, Usp54, Utp6, Vat1, Vcp, Vkorc1l1, Vps72, Wdr1, Wdr33, Wscd1, Zbtb20, Zdhhc20, Zfp202, Zmpste24, ZNF764, Znrf2, Zscan22, Zyx

Gene set: Retrosplenial area, dorsal part, layer 2/3
